Relations of Homo sapiens HCRTR2 in curated interaction databases, through Pathway Commons

HCRTR2 interacts with ACTR3C (BioGRID) [PMID 33961781]; ARL10 (BioGRID) [PMID 33961781]; ATP12A (BioGRID) [PMID 33961781]; ATP13A3 (BioGRID) [PMID 33961781]; ATP2B2 (BioGRID) [PMID 33961781]; ATP2B3 (BioGRID) [PMID 33961781]; ATP2B4 (BioGRID) [PMID 33961781]; ATRIP (BioGRID) [PMID 33961781]; CD200 (HPRD) [PMID 10981966]; DMXL2 (BioGRID) [PMID 33961781]; DNAJC19 (BioGRID) [PMID 33961781]; FADS1 (BioGRID) [PMID 33961781]; FAM162A (BioGRID) [PMID 33961781]; FASTKD1 (BioGRID) [PMID 33961781]; FLT4 (BioGRID) [PMID 33961781]; HCRT (HPRD) [PMID 9491897]; IGDCC4 (BioGRID) [PMID 33961781]; INTS1 (BioGRID) [PMID 33961781]; LMBRD2 (BioGRID) [PMID 33961781]; MRS2 (BioGRID) [PMID 33961781]; MTX1 (BioGRID) [PMID 33961781]; MYADM (BioGRID) [PMID 33961781]; NLRX1 (BioGRID) [PMID 33961781]; NT5C1A (BioGRID) [PMID 33961781]; PDS5A (BioGRID) [PMID 33961781].
HCRTR2 interacts with PPIA (IntAct) [PMID 32814053]; PTPRD (BioGRID) [PMID 33961781]; SDK2 (BioGRID) [PMID 33961781]; SELENOT (BioGRID) [PMID 33961781]; SFXN5 (BioGRID) [PMID 33961781]; SLC25A46 (BioGRID) [PMID 33961781]; SLC30A5 (BioGRID) [PMID 33961781]; SLC39A6 (BioGRID) [PMID 33961781]; SLC7A3 (BioGRID) [PMID 33961781]; TSPAN15 (BioGRID) [PMID 33961781]; TVP23C (BioGRID) [PMID 33961781]; ULBP3 (BioGRID) [PMID 33961781]; XPO7 (BioGRID) [PMID 33961781].